neuromedin U binding
Macaca mulatta, Gene Ontology annotations

Interacting selectively and non-covalently and stoichiometrically with neuromedin U, a hypothalamic peptide involved in energy homeostasis and stress responses.

Identifier: GO:0042924
Synonyms: NMU binding
Parent terms: is a neuropeptide binding
Aspect: molecular function
Evidence codes: IEA electronic annotation

Genes annotated directly (2):
- NMUR2 (neuromedin U receptor 2): enables, IEA
- NMUR1 (neuromedin U receptor 1): enables, IEA
